Curated Gene Ontology annotations of one organism
Evidence codes: EXP inferred from experiment; IDA direct assay

symbiont entry into host (biological process, GO:0044409)
- 36 (Peptidoglycan hydrolase gp36): involved in, IDA PMID:14763988

5'-3' RNA polymerase activity (molecular function, GO:0034062)
- P06221 (DNA-directed RNA polymerase): enables, EXP PMID:3031606

Organism: Salmonella phage SP6
